FOSL2 (FOS like 2, AP-1 transcription factor subunit) (part 4 of 4)
Homo sapiens, TFLink, small- and large-scale evidence

Targets, continued:
GNPDA1, CENPU, FRA10AC1, TRAPPC2, NOS2, CILK1, CHID1, CASTOR3P, SEMA5A, XPO6, ATG16L1, STAB1, WDR27, AGT, PQBP1, MALL, IVNS1ABP, ALPL, MTCL1, ROCK2, MAN2C1, PACS1, ZC3H8, PRMT5, ARHGEF10,
ACHE, WHAMM, FTH1, MRPS31, LLGL1, IFT88, ABITRAM, LRRC42, RFFL, ZNF502, LMTK3, KRTAP4-7, RNF151, TBC1D20, CCDC148, LY6D, SNX5, PPIB, C1orf50, TMEM134, ADISSP, CD40, WASHC5, NPC1, HOXD9,
PGAP2, MEMO1, PCNP, TSHZ1, SLC35B1, AMIGO3, ALDH3A1, ZFP64, MAVS, TMED4, PCGF1, ACAP2, EPHA2, PITX3, SSBP1, NME6, ABL2, DVL2, CA9, SH3GLB2, PRSS27, PHF24, TIMP1, BAX, INHBE,
DYNC1I2, DUSP3, FAM186A, PI4K2A, ZC3H12A, SERINC4, DNAAF2, INSRR, FBF1, CEP164, RHOG, PTPRF, CHIT1, KAT5, POLD3, CLTRN, FDXR, MOV10, PROX1, ING5, NCAPH, GAD1, MFN1, GFPT2, ZKSCAN5,
MARCHF10, TBC1D12, CUL4A, MCM3, LTBP2, TIGD1, MMP7, TAF7L, USP1, GRHL3, BRINP2, MORC4, NUP98, HNRNPA2B1, NAV3, RPL22L1, MYPOP, EPOP, ZNF491, HELZ, DCTPP1, C1QTNF9B, RUVBL2, XPNPEP3, PKMYT1,
CEP63, MYO18B, SLC35G6, SPOP, E2F7, ADPRM, RRAGD, PGRMC1, BCDIN3D, CBR3, CENPE, GNG3, TMEM141, MYOF, CD101, PNMT, KRTCAP2, FBLN1, CYRIB, SP2, VAX2, PCDHGA7, HPS4, PLEKHG7, NDUFS3,
CNPPD1, VTI1B, HOXC13, OGDH, NBAS, SAAL1, LRTOMT, PRKD2, SACK1G, BACE1, RAPGEF2, PLA2G12A, SERTAD1, USP30, EEIG1, OCIAD1, PITPNA, SP1, RABL2B, SPOUT1, MINK1, RPL23A, PCOLCE, CDHR3, IWS1,
SHCBP1, ADAMTS9, PSTPIP1, INPP4B, CIITA, INPP5D, GSTCD, NCKIPSD, NXT2, MYO15B, MET, IBA57, TBC1D2, RUFY3, CEBPE, SLC38A5, CDKL5, ITPR3, PTRHD1, BIVM-ERCC5, PSMA3, ARHGEF40, SAV1, TMEM237, ERVW-1,
CDK6, ASPH, POMT1, GDPGP1, GSK3B, SNURF, PLEKHF2, TGFBR2, BCAR3, GRWD1, IL23A, PDE4D, NUDT16L1, C1orf105, EBI3, DGKZ, VXN, TPX2, HMGB2, STXBP5, MTPN, MCCC1, TRA2B, CCDC186, DUSP12,
AUTS2, ROR1, RHOBTB3, PIM2, NUDT6, ZNF18, CNOT2, ZSCAN21, SPEG, FOXJ3, SP7, ARL1, CFAP69, SPEF2, MAFK, JOSD1, PLOD2, SLC35A5, DAPP1, PLEKHB2, GLYCTK, C11orf68, UBE2D2, IFT46, KLF10,
MYO9B, ETFB, PLEKHA7, GET4, AP3B1, PWP1, PGAP6, VSIG8, CLIC2, FOXA2, DPP3, RBM7, STRIP1, PCID2, SPMIP5, SURF6, PMF1, RPL35, EXOC5, ADAP2, BCKDK, GFOD2, NSMCE2, PRRT1, VPS39,
MAN2A1, CDC42EP2, FXR2, HDDC2, PDZK1, XPOT, ANKRD54, ANLN, TGFBR3L, ANGEL1, ONECUT2, LRRC58, CCL15, GALNT13, NDUFAF6, MAP2K5, STX10, BDH1, DCP2, TSPAN15, EIPR1, UBE2K, GXYLT1, EP300, SLC6A6,
DCAF8, STUB1, GEM, APOO, KLHL26, DYNC1H1, CYP2W1, INSIG2, GPR108, FAM81A, ZNF341, IPO5, GK5, RPL17, POLR2G, ARHGEF9, ACTR6, GPATCH8, ZNF543, CASP1, SYTL5, B4GALT4, CLDN4, APOH, ARL4A,
TRAPPC12, SERHL2, PRIM2, DRAP1, CLK2, ARHGEF6, LTBP3, RPL30, L3HYPDH, SCNN1G, CYBC1, NAA50, CATSPER1, ZC3H13, TENT5A, TEAD3, ARG2, NPPC, MAP1B, S100A2, MLIP, SLC2A14, OSBPL3, DMAC2L, COMMD6,
RELCH, TCEANC, TRIM39, SESN1, ZMAT2, C5orf34, EXTL2, IFRD1, SPG11, EPN1, PHC2, LAMP1, PLEKHA3, SLC11A2, CD109, NUP93, IER5, ATF7IP2, DENND5B, TRAJ7, GATAD2B, CEP131, SSR2, ANKRD52, RPS24,
ZNF45, LRRCC1, KIAA0930, ACADVL, EXOC3, RIN1, UQCC3, MAP3K20, NT5C, MGLL, TRIM5, NUP42, FIBP, SELENOK, G3BP2, MLPH, TPM2, ZKSCAN1, ARMCX5, MRPL28, CEBPZ, ZNF562, RILP, CDIPT, CLK3,
ZNF718, RAB31, ZNF799, PTTG1, RARS2, KCP, STK11, GDA, ZNF696, ASF1A, CREB5, CBLN3, RAPH1, LAMB1, HOXC6, TPRN, TBCB, SCUBE2, MRPS28, RBM25, PES1, TPRA1, LBR, TMCO1, KIF1B,
DYRK2, RAP2A, FEM1B, BMF, UMPS, KNTC1, C8orf82, SLX9, ODAD4, CYP24A1, LIN7A, PACRGL, NFATC2, BLOC1S5, ERCC1, ADGRL2, TJAP1, SLC38A7, ASB3, ZNF112, MTCP1, RPS2, CDKN3, RPL5, TSN,
HMGB1, ITGB3BP, PIGW, MTSS1, CLHC1, RFWD3, PTGR3, CDH17, ZC3HC1, TYSND1, ATP2A3, NEK1, EVL, KANK4, METTL15, RUBCN, ZNF10, LMX1B, RIT1, HPS3, TFG, CCDC88B, TNFRSF21, CENPS-CORT, BNIP2,
MEPCE, GINS4, TULP2, LYPD3, ZNF43, C1orf210, DOCK7, NUSAP1, DIP2C-AS1, SOX4, PLCG2, RNF167, EARS2, ESRP2, ITGA7, FKTN, GAS2, CS, OSBPL11, BCAR1, POLD1, NECAB2, PER2, SNRPC, BKGD,
BET1, ZNF484, RANGAP1, H2BC5, CCDC154, RAB19, MAU2, RPS15A, PEX11B, CDC42BPG, YIPF4, GATA3, ZNF800, RHCG, QTGAL, DBP, TMEM184A, THAP8, LOC112694756, VPS35L, PAIP2B, CNTROB, SYCE3, HELLS, SUPT5H,
ZNF555, SLC2A3, RPS6KB1, ZBED2, EVC2, TMEM167A, PDE7A, FAM185A, ATP5F1E, GALNT9, ZBTB45, BIRC6, LRIG2, MST1, CEP76, CDS1, TEKT3, TRIM6, THOC5, TARBP2, QRSL1, GLUL, PPM1D, STRADB, CKAP5,
POLR1E, DHRSX, ANXA4, GNG2, DHX38, TMEM50B, RBM20, PLEKHM1, DCP1B, TG, UBE2M, EBF2, CIMAP1C, ARID1B, MYO18A, NBEAL1, SPON2, HMBOX1, EXOSC1, TSC1, IL4I1, SCAMP3, TOP2B, RPS19BP1, TRIM68,
NAA10, SPTLC1, ZNF460, YBX3, STYX, DDX50, SPMIP6, PEG3, CASP8, MMP10, LAS1L, FAM174A, CFAP126, MTHFSD, DOCK10, FRAT2, NFKBIA, PIGF, CGB1, SLC26A2, LAG3, SNX27, PRSS23, SNCG, PCGF2,
DDX25, PHF12, SAXO1, KLHDC7A, ODAD3, GORASP2, NPR3, PELO, ZC3H7B, GAB3, DDC, PGM2L1, ERF, RPS28, MPP1, P2RY6, LCA5L, HHIP, CHMP1B, HMOX2, METTL16, SP6, IGSF6, GMNN, ALS2,
C1QTNF6, RANGRF, TMEM71, RAB5B, CEP112, ZNF350, SSNA1, DUSP13B, KIF17, ARHGEF18, PTP4A1, LEFTY1, DGCR2, FITM2, CCPG1, MNMIP1, PERCC1, PIBF1, CFAP144, NDUFA7, SLC30A7, CPEB1, FRMD6, TACC2, RPP25,
FAM111A, DET1, ITGAE, ENPP1, REV3L, MTCH1, RADIL, VPS45, CXXC5, ZNF384, C6orf62, ANO6, FGB, TNFRSF14, MUL1, STMN4, HPD, ZBTB20, PAM, CABLES2, HNRNPA0, FRAT1, NIBAN2, SMIM14, ZGRF1,
GPR183, FAM184A, RP9, ERI3, SEC31B, MAP2K2, MRPL33, MTA3, ALDH3B2, SLC22A5, FGFR1, COL20A1, TMEM198, SLC22A10, TRAPPC6A, TRIM9, DPM2, RDH10, LIMS2, VTA1, GRIP1, ATXN3, RASD2, BIRC5, H2AC21,
RAP1B, MRPS25, SEC61A2, SLC51B, RBMXL1, TRGJP, RNF212, SERPINB9, PRR7, SNRPD1, NSUN5, CALHM5, SH2B1, MYO1C, OSBPL1A, ANKRD26, CYP2U1, RBMX2, CORO6, YPEL4, PRKCSH, CFAP45, FOXA1, GNMT, RNF121,
ERI1, ATP9A, COIL, RPS10, SLC60A1, NDE1, DAAM1, PHGDH, GRXCR2, ATG2A, VPS16, DUSP1, S1PR4, BORCS5, ERP44, UGCG, HNF1B, FEN1, DKK1, AVPR2, DLGAP1, HOATZ, PPP1R9B, ZSCAN12, C2CD2L,
RHOT1, TMEM222, ZNF32, BPIFB1, NUP35, TONSL, TTLL12, NXT1, AOX1, TANK, MED22, OGFOD1, RPS29, CD2BP2, FGFR1OP2, WASHC2A, ADAD2, VCPIP1, PKIA, KAT7, C1orf198, ARID5B, ATP5MJ, MOV10L1, EEFSEC,
SHMT1, PEX12, ZNF746, SNRPA1, CIMIP5, TIMELESS, CTSS, GGCX, ZNF527, VGF, DNAAF1, HOXA4, UBR2, NELFCD, SLC25A53, KPNA6, C5orf67, ARRDC1, NSL1, GULP1, KANK3, MAPT, TLDC2, FIBCD1, FAM50B,
MICU3, PECR, EIF2AK1, HAX1, NOLC1, RHBDD3, COTL1, GRAMD1C, ZNF226, ZNF627, ENY2, CD8A, PRPF38A, FAM161B, FLOT1, CCDC85C, GCLM, VRTN, MRS2, RIDA, MBLAC1, TOMM20, MAP3K10, RBSN, FZD7,
ITFG2, TTC21A, PRDM1, HYKK, LEKR1, FLI1, IVL, FBXO39, FCHSD2, DDX10, ANP32E, CAB39L, POLR2E, RBM34, CREB1, BFAR, TENT2, SPAG7, AKAP9, LEAP2, EDEM2, UQCRC2, VPS50, SELENOT, IL31RA,
HAGHL, MFAP1, NHEJ1, CTSF, DHX35, EML6, PRIM1, ZNF70, ADARB1, FRMD5, KDM5A, GTPBP2, TBCC, SUPT16H, SEC16A, USP4, SECISBP2, STRN, NUDCD2, USP53, PGD, ZNF609, PIGBOS1, PPIC, GEN1,
GID8, TBC1D9, RSL1D1, FSD1L, CYP8B1, KCND1, UBE2D3, RYBP, SNX24, EIF5A2, FAM227A, TNFRSF19, AZGP1, PPP1R15A, TRPV2, UBE4A, TRIM37, ARFIP2, IMP3, ABCD1, DIABLO, GPR87, POLR2A, AIRIM, MOSPD3,
ALKBH7, PARPBP, AGR2, ZNF264, NRXN3, ZCCHC4, CSRP1, NQO1, TRIM47, PRDX1, CYFIP1, NAA38, RSPRY1, RPH3AL, HSD17B11, KIAA0319L, HSD17B4, SPDYA, TIAM2, IFT140, TTC21B, PLK2, ACACA, ZDHHC18, WDR6,
USP2, FIP1L1, TMEM128, RRN3, ADAM22, PSMB6, G0S2, SC5D, SLC30A1, RNASE1, RMC1, UBL7, PKN3, MPZL2, PNMA1, RPS12, LNX1, TEX261, TMEM98, SLC25A24, CHRM4, KLHL22, F11R, KAT8, UBE2Q1,
PTDSS2, LYRM4, EIF3I, EMD, MVD, HSD17B8, FAM89B, ACTN1, LRATD2, ATP2A2, ERO1B, SYAP1, UTP23, UBE2Z, RAB18, SLC9A8, ADAM9, SAG, ATP5PF, SATB2, SCAP, GPSM1, ZFAND3, GJB1, NTN4,
NIPSNAP2, GARIN5A, SSH1, EBF4, TUBGCP6, NDOR1, MED31, MRPL10, KIF15, WHR1, SF3B6, METTL14, MSMO1, STN1, ASPA, DPY19L2, MPHOSPH6, SYN3, SYS1-DBNDD2, ACVR1, PNO1, FAM76B, MTMR12, RABL3, DNAI1,
C19orf12, MTHFD1L, ZNF684, TCP1, NPTN, CRB3, SMARCA5, ARFGEF2, SMCO4, GFUS, CHST13, SDR16C5, ZNF165, RSPH6A, EDN1, MKLN1, ARNT2, LRP12, SLIT3, MUC5AC, DUSP10, SCGB2B2, RBPMS, FBXO47, EMC6,
MMP3, STMP1, AIM2, KRTDAP, C1QBP, TRAM2, PLD6, GNL3L, POM121C, NCOR2, SLC7A1, NUP50, TMPRSS13, ZNF296, OPTN, AMD1, ZNF57, DOK7, WIPI1, PLEKHM3, CYP4F2, CCDC15, LRG1, GGT1, TANGO2,
POLR1D, ZNF585B, JADE1, GDI1, RRP1B, GSTP1, ZNF564, UBASH3B, HAUS3, ACAA1, TMEM145, TOR1AIP2, CNR2, CUEDC2, TGFB2, ZNF765, MSMP, SRRM3, CRYAB, CLCN2, TM7SF2, TMEM68, MFSD2B, DDI2, NUP43,
ORMDL3, TMIE, STEEP1, TIMM21, MORC3, ACCSL, NPIPB8, SULT6B1, PRR36, FAN1, TAFAZZIN, SLC25A37, DCLRE1B, PPP1R14B, NR2F1, COL10A1, CFAP418, MAFG, ZNF8, PTPN4, MT1X, SMARCAD1, FHOD1, ANKS4B, IGSF22,
TRBV12-3, ZNF608, CDH13, ANKHD1-EIF4EBP3, C17orf100, CCDC137, SHISA4, PNPLA3, GABRA5, CLU, SNRPB, FZD4, MEAF6, PRDX3, RELL2, EMSY, TULP3, RECK, PRXL2A, CCAR1, GNB2, TMEM156, LAMA1, CEBPG, EIF2AK4,
SESN2, ALMS1, TADA1, PRR3, SETD6, SLC25A1, DZIP1, DAPK3, CHKA, IFITM10, RHOQ, HSPB8, TNPO2, SLC36A4, CMTM3, SPINK6, PARD6B, TMEM190, PPAN, GSDMA, AGO3, LATS1, ZMAT5, ACO2, STARD13,
CXCL2, UCKL1, RBM12, IPPK, HAUS6, VPS4B, ACVR2B, INPP5K, WDR43, INPP5F, DNASE1, ZNF674, IDH3G, GSR, ABI2, PON3, UBR7, SRRM2, BTD, UGT1A7, IPO9, DUSP6, HOXB9, HEXIM1, RAN,
MOAP1, GNPNAT1, G6PD, SUMF1, SHANK2, UCHL5, PDCD10, LOXL4, NOL7, PSMD7, FLAD1, S1PR1, PIK3R1, FAM219B, COMMD10, CHCHD10, RAB11FIP5, SFTPC, SOWAHC, DCTN4, GPR39, ITPA, PNPLA8, MXRA7, PGAP1,
RPS6KA4, TTC27, PDK2, SH2D2A, CLTC, ZBTB6, RPL34, ZNF529, G3BP1, SCYL3, CYLD, RFTN1, OPN3, MINDY4B, CD44, DNAJB11, EFNA4, PIGB, SMIM1, SCAF4, POMK, MBD6, NHERF2, LRRC24, DUSP16,
SENP3, MSH5, RAPGEF6, PHLPP1, IRF2, PABPN1, SOX5, TACC3, NCSTN, RAP1A, GTF2F2, TMEM256-PLSCR3, TBX3, RHOH, ENKD1, LY6K, RAB34, LRRC25, SOHLH2, TIMP2, AIFM2, GALK1, CENPW, ARFGAP1, PRSS53,
BGLAP, JPT2, PSRC1, RSPH14, MRM2, CAPNS1, PUF60, CCDC85A, ARHGAP42, KLHL23, ZNF205, DDOST, SDHD, UAP1, CEP57, FAM178B, PPIL3, ACACB, BBS1, CCDC149, ANKRA2, COX20, ANKRD36B, CLDN2, CPNE4,
TXNDC15, CDK12, MRPL18, BABAM2, FAT2, GNA12, SNX14, CRAT, SNRPA, RNF26, TMEM140, MORN1, UTP14A, ATG4B, PRDM15, TKFC, TRIM6-TRIM34, TPK1, SGK1, TMEM214, LRCOL1, GARIN5B, TRIP12, POLE, UTS2B,
COL1A1, SLC39A9, LRP11, STK38L, RETSAT, DERL1, ARHGAP19, HEXA, C6orf136, TAF15, MFAP5, TBC1D5, MRM1, TYW5, HNRNPUL2, APC2, SLC38A6, MIS18A, PPP2CB, TUBGCP3, MSTO1, RO60, SNAPIN, TOMM6, ATP6V0B,
ZNF704, ADTRP, PRKD3, BTK, AIFM1, LPCAT1, TMEM87B, MAL2, VWA1, IFT74, MRPL13, APOB, NTPCR, SLC16A4, RNF185, SPRYD4, IGBP1, NEDD4L, TTC33, DDB1, MTX1, RAB32, DNAJA4, CLTB, RIOX1,
HSPA9, SOCS2, IDI1, DDX39A, RTBDN, NKTR, TACR2, TBL1X, UBXN11, KCTD21, GLS2, LAYN, CRACDL, NIPBL, VMO1, CASP4, SDR39U1, MTDH, MCUB, TFAP4, CDAN1, DNM3, LIME1, SLC24A3, GTF2IRD1,
DNAJC27, MAGOHB, SLC20A1, PARVA, NCBP2, HPCAL4, EGR1, USP21, PSMB2, ZBTB43, STK4, SLC41A3, TRAF2, ATP5F1C, UCHL1, KRI1, PLXND1, FOXH1, POLR3C, DMAC1, GPR107, PFAS, C1GALT1C1L, CCDC125, CELF3,
PRRG2, EHD1, CIRBP, C1orf21, NBL1, PPP2R2C, ZBBX, TLE6, PARP4, CABIN1, SRP54, AKR1C3, CNBP, GTF2E2, ZNF576, APOL6, GPATCH4, CCDC83, ODR4, ARL2-SNX15, SBNO2, CPA6, NUTM1, HTRA3, MSH3,
CEP170B, NTF4, HSD17B2, DGKG, MCM4, CLSTN3, MRPL46, GRM1, MED28, SEPSECS, PHF10, PIM1, STK38, AKR1C1, LOC730098, AP3S2, KCNAB2, EPC1, RNF19A, OLA1, TNNI3K, AK7, ANKRD27, DR1, TBP,
MAX, SERF2, MINPP1, TMPRSS11D, SHCBP1L, METTL22, MAOA, ZFP1, CAPN14, NACA, RPS14, VIM, TPCN2, MROH1, PEX3, TNKS2, USP19, STX16, SLC5A9, GNAT2, TMEM256, WDR44, ETV4, TRIML2, MUC19,
SH3D19, NOTO, MTCL2, CCDC169, LMCD1, KLHL10, TMA7, CNPY2, SPTBN5, PCK1, SMURF2, CD63, ARTN, RAP2B, ATP11A, TGS1, OSER1, STK40, KDM8, FAM47E, PRKCE, HIP1, FHIP1A, ARRDC3, PIGY,
LYPD1, DHX58, SLC5A11, SLC35E1, LY6G5B, RBBP7, NR3C1, TLR4, TXNRD3, LPAR2, EIF3H, AGFG2, SPAG4, NSUN6, PTBP3, SHC4, CUL9, SLC34A3, PDLIM5, DYNLL1, EXOC3L1, PHF11, SPG7, GDPD4, FBXO4,
ZNF75A, STYXL1, LRRC8E, SLC16A13, CIT, PGPEP1, FSTL3, GHRL, DNAJB5, EIF2S2, USP15, CCDC88A, DLG2, ASGR1, WDR45B, PHKA1, APOLD1, NEMP2, TRAF4, POLA1, LZTFL1, GLIS3, SLC7A7, ZNF621, RPS3A,
GMDS, H2BC15, KIAA2012, AKR1B10, MEI1, FANCG, RSBN1, RPN1, SKIDA1, DOCK8, PDHX, DONSON, IMMT, ATXN2, PTGES3L, DOC2A, RNF112, SERINC5, NAA30, BRSK2, PPID, PLEKHN1, RSPH10B2, RNF14, CCDC7,
ORC4, APRT, MKRN2, ZSCAN31, ADSS2, RFX3, ZBED8L, ZSWIM8, SPOPL, SOCS3, FAM78A, TSPAN3, PEAR1, HSD11B1L, RCAN1, ATAD3A, ZNF490, LSP1, IL1A, UTP18, STK36, OSGIN2, EFHB, EAPP, CASP7,
ARRB2, SPCS2, ACSF3, SF1, DNAJB4, FOCAD, DUSP8, EGF, FBXW11, ZNF827, MIOX, ZDHHC8, ADAM12, CHRNB4, NUDT18, TESK1, KDM4B, CCNDBP1, STARD7, CKLF-CMTM1, HMGCS1, LMNB1, RPS6KB2, TMEM87A, KDM5B,
ZNF84, SCLT1, KPNA1, CHML, TRIM67, ZNF16, POLR2L, CAMKK2, TMPRSS9, RAD23B, BYSL, DBF4, CLVS1, ZMYND19, RAD54L2, TTI2, TMPRSS4, NXPE2, PASD1, PTK2, AKAP8L, RPUSD4, HMGXB3, CCDC141, HECTD1,
GATM, MCM3AP, LPIN1, SETD3, DGAT2, ARSL, WDR45, CYP27A1, SEC63, KANTR, SLITRK6, SPC24, SIGIRR, NECAB3, XKR8, AP4E1, TBC1D19, RNF34, LAPTM4A, MYPN, THAP12, INTS11, PRKCZ, C8orf58, SNTB1,
RPS6KC1, OSBPL2, TUFM, L3MBTL2, GLRX3, RBBP5, FKBP9, NDST3, DYNLT3, FHAD1, SPAG1, MARK2, PRKAB1, LMTK2, SNF8, BCL2, NEBL, INAVA, MEIS3, ZBTB10, ATP5PD, ANKIB1, TRMT5, ZFP41, KBTBD8,
MTRF1, IRF2BP1, ARL14EP, STAMBP, BUB1B, PSME4, HCFC1, CSTF1, C9orf72, TFPT, TXNL4A, BHMT, EIF2S3, ANGPTL4, APOBEC3B, NUDT4, KDM6A, UBE3B, RPLP1, STK3, PLXNB3, ASPM, DHRS13, ZNG1B, PTPRA,
TUBB2B, DDRGK1, RBM8A, PDCD2, AKR1D1, DCN, SPECC1, NECTIN2, TMEM63A, ERGIC1, HSP90AB1, NCCRP1, KMT5B, ARVCF, USP22, NLRP1, CENPB, NOS3, HEMK1, CIB2, MYL2, KLHDC8A, OTUD3, XRCC3, OTUD5,
LHX6, AGPS, ZFP14, ARF5, PURA, PALLD, MED23, INTU, FRZB, ZNF846, NRDC, LOXHD1, NSD2, NCOA1, VRK1, RNF44, TYW1, TRIM46, TPBG, TTC39C, ATP5PB, GALNT6, BMAL2, FCF1, TNXB,
RALGPS1, RNASEK-C17orf49, GABRB3, XBP1, MIDN, AP3M2, APMAP, OPLAH, UQCC5, MED13L, ZNF706, TTC3, SEMA4G, FIMP1, EEF1AKMT2, ZSCAN23, NUP54, UQCC6, SRPK1, CD99, CTC1, NDUFS5, ZYX, TAF6L, RGS20,
COL16A1, TMED6, CDADC1, ATP6V1G3, CD164, DCTN2, FRK, CLDN16, RNF10, CEP192, KDM3B, GLRX, PDLIM1, ITPRID2, CTRB1, VAMP8, PEBP1, RPL10, BIN3, DIPK1A, PFDN2, LARP6, METTL21A, COX14, MEF2C,
NMT1, TMEM42, PRNP, GDF15, SLC25A29, COL9A3, MOGAT3, SACK1D, BTC, H2AJ, BEST1, EPHA1, WDR82, SLC66A2, IPMK, ALDOC, LRRC40, E2F5, EVC, UBQLN1, GTSF1, BZW2, SAMD4B, FAAP100, RBM28,
KDELR1, PSCA, FAT1, L3MBTL3, WDR83OS, TAS1R1, ZNF480, ZNF134, DLX1, CRADD, ZNF548, KDM4A, SLC68A1, MS4A7, KATNIP, VWA8, SHTN1, SMAP1, TRAJ22, KHDRBS3, ELK4, LLGL2, NXNL2, IQCN, ANO10,
ABCC11, HERPUD2, ARL6IP6, PSMA4, IFI16, CROCC, KRTCAP3, PLSCR4, S100A13, RBMX, CKS1B, PSMD8, CCDC68, MYC, LIG1, ARPIN, ISYNA1, NCKAP5L, GPT, SPHK2, NTHL1, DPY30, IGLV3-25, DNAJC4, SF3B5,
NCAPD2, TSGA10, SPTLC3, DDX3X, PRKAR1A, DGKE, PLA2G2A, BANP, ZNF326, DIDO1, JAM2, EHBP1, VPS8, HTD2, PSMA6, PDSS2, APBA3, TRMT2A, LRPPRC, IQCE, ST3GAL4, ZBTB34, CC2D1B, SEPHS1, UFL1,
TMEM70, ZNF324B, GLS, HARS2, SHB, SLCO5A1, PRG4, EIF3L, MRPL15, NUP155, NAXE, FCRLA, GTF3C6, DCTN1, NANP, AIG1, FANCD2OS, AGRN, SLC25A5, ALDH3B1, PLEKHH1, FTCDNL1, CD22, AK6, HEBP2,
LCK, CDRT4, MRPL12, MBOAT7, MAP3K3, PRRG3, SLC24A4, GCNT2, PHOSPHO2, CLBA1, ZCCHC14, CEP78, SLC25A35, MIS12, INTS13, ANXA5, MRPL19, ZNF513, MARCHF8, FPR2, ZNF25, CD86, RBKS, FOSL1, STT3B,
GCNT3, KLHDC4, LCTL, ZNF83, KCNJ4, RASGRF1, ZNF417, NPAS2, SDC1, CLPTM1, ACAT1, C1orf35, GJC2, RFC2, SLC38A2, LARP4B, TPM1, NRAP, GYG1, ZFTRAF1, HSF2, MAN1A1, THRAP3, MTTP, CD9,
SIDT1, XRN1, IL32, MTMR2, VWA5A, ZNF142, ALG8, SRSF11, CHD4, SLC43A1, DRD2, CCN1, R3HDM1, ATF5, HDLBP, GFER, BAG2, EIF3K, GTSF1L, PAH, MRPS18A, UBE2J1, ILK, C1QTNF1, SLC17A7,
ABCG2, SAMD7, NR1H3, PTGR1, IBSP, FBRSL1, CHMP3, DEDD2, FBXO22, AUH, PPIA, TRAJ61, COPB2, AP1AR, TRAF3IP2, TSPAN7, RBFA, PMPCB, CCDC71L, DCPH1, TMEM62, ANKRD44, MDH1B, ULK4, FAM131A,
NCK1, RANBP10, UBC, PDCD11, UBLCP1, SSBP4, DAP, RNASET2, LTB4R2, MED18, MRPS18B, ODAPH, P4HTM, TAPBP, PIDD1, GABRE, ANO8, C4BPB, APPL2, PRICKLE3, TMEM114, TBC1D13, BUB1, C6orf120, GAST,
PLEKHA2, HDAC2, PDZRN4, PARP16, PCDH18, AP4M1, RP2, RAB27B, PDZRN3, PHC3, AQP6, TOPORS, SSUH2, CMC2, UBL3, ARHGAP12, NPC1L1, HECTD4, RSPH1, BPHL, SLC6A3, ZXDB, ARHGAP1, DNAJB2, SH3KBP1,
NHERF1, RGS6, FANCC, FMO4, ATG9A, TRIB1, KRABD5, LEMD2, ZNF501, DHX33, TMEM203, RAPGEF3, H2BC18, TWF2, GMPR2, FAM8A1, ABHD14A, HOXA9, EFEMP2, RC3H2, DPF1, WDR1, TGIF1, PTPRM, DHODH,
KCTD6, WDR38, ACTR3, PCDH17, CAPN6, RPA2, TPR, IL13RA1, SKIL, RFX2, EBF1, CYB5R2, SAC3D1, C17orf113, TNFAIP6, METTL1, NDUFC2-KCTD14, ALDH3A2, ZNF503, TTC31, INF2, HOXC4, CHMP4B, FOXO3, MLLT1,
SLC2A1, DUSP22, ORMDL1, TUBB3, TOB1, RNF31, TMCC2, ANKRD16, COX18, MSLN, CKAP2L, CSNK1D, TMEM223, RNF181, MRPL32, MRPL44, AHRR, SYPL2, SMAD4, SCG5, MYO1D, RPS16, ELOF1, SPRED1, NMBR,
ZBTB2, STAG2, SAMTOR, STAT6, SH3RF3, TUT1, ZNF586, PARD3, DNAH8, CPSF2, TUBB4B, NAF1, ERCC6L, CCDC190, ZNF707, MEGF8, PDHB, PLPPR2, LDLRAD4, PYCR1, CGGBP1, HERPUD1, KDELR2, RAB3GAP2, NLRX1,
ZGPAT, ETNK1, NOA1, KCTD10, ADRM1, GINM1, SRP68, USP37, MANSC4, CST3, DPH6, PLIN4, ZNF75D, RNF217, HOXD11, MAGT1, ZC3H4, POLR1A, COXFA4L3, RNPEPL1, PSME3, CTPS1, MYO10, MEIKIN, NSMAF,
FKBP8, RNASE4, DSTN, TRADD, NR1D1, TSPAN16, NHSL3, NCBP2AS2, ABHD12, OR10H1, ELANE, PATL1, ANKUB1, SLF1, MAP1A, ZFAT, ADAM19, WIPI2, PRPF3, DVL3, PUS3, TRIAP1, ZNF891, ATP2C1, GREB1L,
D2HGDH, CCL7, PABPC1, AK9, SLC22A11, PSMC6, EEA1, MYBPC1, CYB561, URGCP-MRPS24, TMEM175, INTS12, CSF2, C1RL, ZC3H12C, NRBP1, STAM, ETV3, DLX2, CCDC43, RPL10A, CXCL12, ERLIN1, ZFP3, IMPA1,
ANTXRL, MYO1F, SDAD1, GDE1, ACVR2A, PLSCR1, HMOX1, CORO1A, BAP18, HCN3, KLK6, INIP, BRAF, NUDT9, SPATS2, PROP1, IDS, MRPL3, MRPS30, RPP25L, TXNDC8, KIDINS220, FGFR4, PEMT, CFAP20DC,
MYB, ZNF622, MBTPS2, TBC1D10A, ZNRF1, RPL31, KLHL8, COPB1, LTO1, FYRD1, ZNF408, ANXA1, MMP13, SPTAN1, FBXW9, ZNF239, MIGA2, SNX16, EIF1AX, METTL3, ZNF778, WDR47, ARHGAP21, MEX3A, PPP2CA,
CLDN22, DRC5, FBXW5, TRIM45, TBCE, LGR4, SLC19A2, AXDND1, TMEM266, ATAD5, IGHMBP2, KCNF1, SORBS3, HNRNPAB, MGRN1, MRPS26, NFAT5, CTXN2, MASP1, CETN3, RCE1, SLIRP, SCML1, OGG1, RPF2,
FOXJ1, OSBPL10, RPS8, SLC16A10, EFNB1, POT1, ZNF195, POLR1B, SLC39A14, REXO2, ZNF445, CLCN3, IMPDH1, STRIP2, ENOX2, IFI35, SLC3A2, DBT, RBX1, RXRB, ZNF354A, TREX2, CAPRIN1, ZBTB17, CDK11A,
CD151, SND1, XKR9, IFNGR1, RPS3, TRAJ23, TM2D2, GPC2, UBE2Q2, C20orf141, GATB, LIN54, SMURF1, MARCHF2, RDH13, NDUFS2, BLMH, GALNT4, TBKBP1, FBXO43, CATIP, H1-2, FAM177B, ZNF449, ASIC1,
SYNGAP1, MID1IP1, NCF2, EME2, UVSSA, TESK2, BMAL1, ZNF705A, SEC23A, SYVN1, MED15, WDPCP, CENPH, COMMD4, PIGK, DRP2, ACTR3B, SPTB, SH3RF1, CRIPAK, RAB13, TOMM7, ZNF594, PLEKHA8, EZH2,
SRP19, PRR11, IGLV1-51, GID4, TPM4, FZD1, TPRG1L, PTPRS, HUS1, SPESP1, ABCA13, PPP2R2D, GON4L, C3AR1, GPR19, ARHGAP27, DGUOK, PIGU, MAPK14, MMP12, COQ5, RAI1, RAB11B, MKNK2, PSME3IP1,
GALNT7, FIGN, CENPO, UFSP2, GPER1, ZCCHC7, ZFP91-CNTF, LMAN1L, TMCO4, NKAIN1, TXK, STX8, TIAL1, TYW2, GPAT4, IL1R1, NPR2, NHLRC2, TEX2, KIF9, S100A10, EPN3, OSCAR, ANKRD2, NTRK1,
SLC7A6, RPL36AL, PA2G4, SSH3, IFT81, NABP1, TKT, NAGS, CDCA2, CRACR2A, CD59, HAUS8, CCDC121, SORD, PLD3, SLC2A4RG, SDF4, ADGRF5, B3GAT3, EIF4A1, PTGS2, DUSP2, ITSN1, LZTR1, HSBP1L1,
TMX2, LAMB4, CHST7, WDR20, GHITM, KMT5A, MRPL35, TGDS, IL10RB, FER, ULK2, ERP29, SLC33A1, IRF6, TOMM5, ZNF511, ZBTB41, PFKFB3, RBM19, TMEM123, MRPS7, EIF2S1, TCP11L2, CFAP276, RPS18,
JSRP1, PEX7, RBBP4, NRTN, CRIPT, SLC35C1, TAF11, HNRNPLL, PLPP3, CIAO2B, NMNAT1, EIF4ENIF1, WDR74, MAT2A, DAD1, FGF5, YTHDF1, RFK, LRRC59, SARAF, MSRB1, GTF3C2, TF, CALCOCO1, REV1,
ZNF675, RHOB, TENM3, GABARAPL2, PDIA6, PARD6A, WDR59, C2orf81, UBXN7, ASPN, COPS7B, MRPS15, DZANK1, GAS2L1, TFB1M, PLK3, CCDC59, PIH1D1, RTL9, LSM2, CYP2S1, MAD2L1BP, PBX2, LEMD1, CYP4F3,
FUCA1, OXSR1, SCRN2, PHAF1, RPL6, PEX13, IQANK1, CACNB1, ZNF382, NEK4, DUS2, TANC2, ARHGAP22, ALDH1A2, PRKD1, WDR87, RXFP1, MTUS1, JKAMP, ERLEC1, SLC4A7, LRRC37A3, RFX8, SPAAR, FCHO2,
FAM53C, MYZAP, HDAC1, ATP6V1E1, STOX1, MPRIP, URB1, UNC13D, ESYT3, WDR26, TERF2IP, VPS4A, NEURL4, DPEP1, ZNF511-PRAP1, PYROXD1, CNN3, NDUFA6, PCED1B, TRAPPC13, YLPM1, MOK, ATP5F1B, PPP5D1P, MPC1,
ZFYVE27, N4BP2, YRDC, RPS15, PKIG, ADCY3, TTC39B, RPAIN, RNF8, YTHDC1, PRSS12, RPL19, FTSJ1, MRPL38, CDK20, ASL, USE1, AURKB, EXOC8, ISCA1, EOLA2, SRP9, HNRNPD, TNFAIP8, WDR76,
UBAP1, WDR89, PPP1R3G, TTC39A, CCL3, ASGR2, MRI1, KLRD1, TMPPE, ATP5MK, RBM4B, U2SURP, RPLP2, SLC25A44, LRRC1, PDCD6IP, TEX10, UGT2B28, INTS4, SWI5, ARHGAP9, ZMIZ1, PYCR3, NSMCE4A, NDUFV2,
TMEM179B, PYCR2, INPPL1, SLC47A2, TICRR, ANXA11, GPX4, ECE1, CTNNBIP1, RNMT, RNF13, EEF1AKMT1, TUBA4A, SLC38A10, PTPDC1, SPRY4, TAOK1, PITRM1, UQCR11, KLHL18, PNPLA6, PIKFYVE, SCML4, PDE10A, MCF2L2,
VEGFB, TST, SLC13A3, CDCA7L, ZNF318, BBX, TMPO, FN3KRP, AMPD2, CYP19A1, RASA1, CCDC40, KIF2A, TMT1A, CEP290, FAHD2A, RAB39B, NISCH, PHF5A, FOSB, RAMAC, CHKB-CPT1B, ARID3B, RFLNA, C5orf22,
ZFHX3, KYNU, PPP2R3B, KIAA0586, ZAR1L, ZDHHC16, CENPL, AP1G2, FUOM, SMG9, MDGA1, PRR4, CLEC14A, EIF1B, DRC8, PSMD5, PHLDB2, CNOT10, EPHX4, SLC11A1, CTF1, ZNF160, KRTAP2-4, NR1H4, PSMD2,
JTB, APOA5, MON2, RTEL1, GHR, CSHL1, RUSC2, AP5Z1, CTDSPL2, CHMP5, DPY19L4, POU2F3, PALD1, CDKAL1, TRMT112, THRB, RNF187, PDGFRA, BRWD3, RRM1, KIF20A, PARD3B, CFAP410, SYNE4, TRMT13,
FBXO48, CENPF, THUMPD1, KLHL40, GMEB2, ETAA1, MAP1S, CCT8, DENR, C8orf33, KRTAP1-5, UGT2B10, ADAMTSL1, DST, SEC23B, PSAP, C19orf44, CLDN12, THEM6, MRPL1, LAMA3, KBTBD2
